microRNA set: NONHSAG000065
Species: Homo sapiens
Database: miEAA, NPInter mature

microRNAs (26):
hsa-miR-149-3p, hsa-miR-328-3p, hsa-miR-4306, hsa-miR-4319, hsa-miR-874-3p, hsa-miR-212-5p, hsa-miR-670-5p, hsa-miR-204-3p, hsa-miR-331-3p, hsa-miR-6504-3p, hsa-miR-326, hsa-miR-665, hsa-miR-339-5p, hsa-miR-4644, hsa-miR-129-5p, hsa-miR-296-3p, hsa-miR-371a-3p, hsa-miR-3064-3p, hsa-miR-211-3p, hsa-miR-1249-3p, hsa-miR-129-2-3p, hsa-miR-125a-3p, hsa-miR-135b-5p, hsa-miR-185-3p, hsa-miR-330-3p,
hsa-miR-125b-5p
